Organism: Homo sapiens
Source: ChEA3 tissue library, colon
Content: genes co-expressed with the factor in samples of this tissue

Co-expressed genes (300):
ZBTB8A, AGO3, ADAMTSL3, ZNF766, XPNPEP3, ASTN2, TMEM182, ZNF347, SBF2, KPNA5, C15orf40, KIAA1328, ZNF70, USP33, YIPF4, CFAP54, ZNF665, CA5A, TMEM212, GRAMD4P3, SLC60A2, MAB21L3, HELB, ZNF490, RPS6KA5,
ZNF765, ZNF506, LRRC57, TMEM45A, SFT2D2, ZNF554, ZNF426, FSIP2, ZNF850, NEDD4, ZNF66, GEMIN6, ZNF793, GABPB2, WDR31, LRCH3, RP11-536C10.3, ZNF383, TAF8, RP4-701O16.5, ZNF556, RP11-10O17.1, PGM5P2, METTL21A, RP11-307A17.2,
IRGQ, RP11-47I22.4, SCAI, ODF2L, ZNF567, ZNF26, AC073065.3, RP11-124D2.7, ZNF791, SMAD2, BLOC1S6, CTD-2521M24.4, SLC35E3, IGHVII-30-43, DLEU1, ZNF8, AC004813.1, SEPTIN7P2, TBC1D32, ZNF431, TMEM192, TRIM72, CCDC90B, WDPCP, ZBTB25,
NME7, RP11-570L14.1, MTO1, KCNJ6, MORC4, ASB3, FAM221A, RNF115, CCDC125, INTS6, TSPAN10, PACRGL, TYW5, TBC1D8B, ZNF527, CRX, MPV17L, PPIP5K2, RP11-586D19.1, ZNF713, CFAP97D1, CCDC150, RP11-153I24.5, AC156455.2, ATP9B,
AC110926.4, ZBTB8B, SLC27A5, ATXN3, ZNF670-ZNF695, MLANA, MYLK3, ZNF726, LRIG2, DNAL1, ZNF788P, XKR4, SAG, C5AR2, FTO, AL136097.1, CSPG4P12, SOD2, NKAP, FUT8, E2F3P2, GTF2IRD2, SVOP, PGBD4, ZNF382,
HAP1, CNKSR3, LYRM7, ZNF585B, FAM228B, ATP6V0A2, PCDHGA6, DNAAF1, MAPKAPK5, WTIP, RPAP2, TMEM116, P2RX5-TAX1BP3, EYS, SCAND2P, CYP3A43, FRK, ABRAXAS1, ZNF891, AS3MT, ZNF19, ZNF544, CDHR4, NPFFR1, MIPOL1,
GPALPP1, LYRM4, RP11-566K19.12, AC005176.2, CYSLTR1, KCNB1, MROH7, PCDH11Y, NRDE2, TRAPPC2, AL354828.1, ZNF562, CTC-539A10.7, RILPL2, DNAJC10, ANKLE2, ZNF90, SLC26A8, ZNF724, USP8, ZNF264, ARL10, C12orf76, CFAP74, CEACAM22P,
FRRS1L, ZNF519, HNRNPA1P40, AC111200.2, HEMK1, ZNF483, REXO1L1P, STK3, KCNG4, TRPM7, GOLGA8R, ORC4, HTN3, ZNF470, ZNF169, USP49, SHISA9, AC109486.1, MMS22L, ICA1L, HNRNPA1P54, KCNE4, CCDC122, PTGR2, RIMS2,
ZC3H8, LDHBP1, STK33, AC017081.1, AC017081.3, GOLGA6L22, DIRAS2, RP11-208P4.1, ZNF445, PUS7L, TRIM73, TRUB2, FBXO22, ELMOD1, RNFT2, ZNF674, FAM241A, RAD51D, RPP14, ABCA13, SLC36A2, RP11-124L9.2, ARSG, SKINT1L, TRIM41,
INTU, ZFP14, ZNF7, AP4S1, SSTR2, ZNF101, CCDC158, ZNF714, STAC2, GPR82, SLC4A5, AL023806.1, ERCC4, LA16C-431H6.6, ZNF583, MIR9-1HG, ZNF844, RP11-15G8.1, C2orf81, DENND2C, ACBD7, KYNU, OLA1P3, CA5B, LCA5L,
HERC4, ZNF620, ZNF969P, BORCS8, RNF222, DNTTIP2, THAP6, RP11-44D5.1, LIN28A, RP11-331G2.6, ZNF543, HOGA1, NOL9, FBXL20, CTC-281F24.3, ZSCAN30, NANOG, ZNF814, TERB1, CLN5, AF111168.1, ZNF639, ZNF605, ZNF549, AC105339.1,
SLC25A16, FEM1A, GFOD2, ZNF557, PSMD9, FAM227A, FAM153CP, MYT1L, AC007040.11, PDP2, TRMT9B, OPA3, MAP1LC3C, IFT81, RP11-192H23.4, MAS1, KIAA2012, ST3GAL2, METTL2B, AC016712.1, TTC7B, METTL8, HYPK, EPB41L4A, RPS6P20

Transcription factor: ZNF283 (zinc finger protein 283)
